Organism: Homo sapiens
Source: Harmonizome dataset GO Cellular Component Annotations 2025
Set type: cellular component
Association: gene-cellular component associations from curated gene annotations
Measurement: association by literature curation

Genes (11):
- CCDC12 (coiled-coil domain containing 12)
- CRNKL1 (crooked neck pre-mRNA splicing factor 1)
- CWF19L1 (CWF19 like cell cycle control factor 1)
- CWF19L2 (CWF19 like cell cycle control factor 2)
- DHX15 (DEAH-box helicase 15)
- GCFC2 (GC-rich sequence DNA-binding factor 2)
- ISY1-RAB43 (ISY1-RAB43 readthrough)
- SYF2 (SYF2 pre-mRNA splicing factor)
- TFIP11 (tuftelin interacting protein 11)
- XAB2 (XPA binding protein 2)
- YJU2B (YJU2 splicing factor homolog B)

Set: post-mRNA release spliceosomal complex
A spliceosomal complex that is formed following the release of the spliced product from the post-spliceosomal complex and contains the excised intron and three snRNPs, including U5. (Gene Ontology, GO_0071014)
Link: http://amigo.geneontology.org/amigo/term/GO:0071014
